Set: mRNA modification (GO:0016556)
Species: Drosophila melanogaster
Database: FlyEnrichr library GO Biological Process 2018
Set type: genes annotated to a Gene Ontology biological process

Genes (9):
nito Mettl14 Adar fl(2)d CG3045 vir Cmtr1 Nop60B Mettl3
